# C7orf55

Organism: Homo sapiens
Source: miEAA, NPInter precursor

microRNAs (2):
hsa-mir-150, hsa-mir-107
